GO term: paracellular tight junction channel activity
Species: Macaca mulatta
Database: Gene Ontology annotations
Description: Enables size- and charge-selective transport of solutes through a tight junction barrier paracellularly, across the epithelium.
Identifier: GO:0160187
Synonyms: claudin pore
Parent terms: is a transporter activity
Aspect: molecular function
Evidence codes: IBA biological aspect of ancestor; IEA electronic annotation

Genes annotated directly (2):
- CLDN10 (claudin 10): enables, IBA
- CLDN8 (claudin 8): enables, IBA

Genes annotated directly: enables, IBA; IEA (4):
F6Z8S4, CLDN19, CLDN15, CLDN16
